Choline kinase family (CHK)
Homo sapiens, HGNC gene groups

Choline kinases catalyse the conversion of choline to phosphocholine, which is further converted to cytidine diphosphate-coline (CDP-choline) in the biosynthesis of phosphatidylcholine (PC). PC is a major constituent of the phospholipid bilayer which constitutes the eukaryotic cell membrane, and regulates cell signal transduction. Functional choline kinase exists as a dimer, and can form homodimers or heterodimers with differential dynamics dependent on the tissue type. CHKA homodimers display higher enzymatic activity than CHKB homodimers and CHKA/B heterodimers with tissues differing in their relative expression of the varying isoforms. References: PMID:27769579.

Identifier: HGNC group 3533

Members (2):
- CHKB (choline kinase beta)
- CHKA (choline kinase alpha)
